Organism: Rattus norvegicus
Source: Gene Ontology annotations
Aspect: biological process
Evidence codes: IEA electronic annotation; ISO sequence orthology; ISS sequence or structural similarity

Genes annotated directly (6):
- Vps51 (VPS51 subunit of GARP complex): involved in, IEA; ISO
- Syt7 (synaptotagmin 7): involved in, ISS; ISO
- Pip4k2a (phosphatidylinositol-5-phosphate 4-kinase type 2 alpha): involved in, ISS; IEA; ISO
- Vps52 (VPS52 subunit of GARP complex): involved in, IEA; ISO
- Vps53 (VPS53 subunit of GARP complex): involved in, IEA; ISO
- Vps54 (VPS54 subunit of GARP complex): involved in, ISO

Further genes annotated to more specific terms (2):
Arl8b, Tpcn2

GO term: vesicle-mediated cholesterol transport
The directed movement of cholesterol, cholest-5-en-3-beta-ol, or cholesterol-containing compounds, by membrane-bounded vesicles.
Identifier: GO:0090119
Parent terms: is a vesicle-mediated transport; is a cytosolic transport; is a intracellular cholesterol transport
Child terms with annotated genes: endosome to lysosome transport of low-density lipoprotein particle (2)
